Compounds and their targets, Probes & Drugs
Organism: Homo sapiens
Each line gives the genes, then the name.

SCN9A (biochemical pActivity 6.52) -> PD190925
SCN9A (biochemical pActivity 6.52) -> PD191190
SCN9A (biochemical pActivity 6.52) -> PD191191
SCN9A (biochemical pActivity 6.52) -> PD191304
SCN9A (biochemical pActivity 6.52) -> PD191305
SCN9A (biochemical pActivity 6.52) -> PD191306
SCN9A (biochemical pActivity 6.52) -> PD191413
SCN9A (biochemical pActivity 6.52); KCNH2 (biochemical pActivity 6.01); SCN5A (biochemical pActivity 7.22) -> PD190319
SCN9A (biochemical pActivity 6.52; cellular pActivity 5.9) -> PD191629
SCN9A (biochemical pActivity 6.52; cellular pActivity 6.52) -> PD189104
SCN9A (biochemical pActivity 6.52; cellular pActivity 6.52) -> PD189424
SCN9A (biochemical pActivity 6.52; cellular pActivity 6.52) -> PD191632
SCN9A (biochemical pActivity 6.52; cellular pActivity 6.52); SCN5A (biochemical pActivity 6.52; cellular pActivity 6.52); KCNH2 (cellular pActivity 5.58) -> PD190067
SCN9A (biochemical pActivity 6.53) -> PD189300
SCN9A (biochemical pActivity 6.54) -> PD189513
SCN9A (biochemical pActivity 6.54; cellular pActivity 6.54) -> PD189899
SCN9A (biochemical pActivity 6.55) -> PD190037
SCN9A (biochemical pActivity 6.55) -> PD190667
SCN9A (biochemical pActivity 6.55) -> PD190668
SCN9A (biochemical pActivity 6.55; cellular pActivity 6.55) -> PD192332
SCN9A (biochemical pActivity 6.57) -> PD189204
SCN9A (biochemical pActivity 6.57) -> PD190780
SCN9A (biochemical pActivity 6.57) -> PD190781
SCN9A (biochemical pActivity 6.57) -> PD191065
SCN9A (biochemical pActivity 6.57) -> PD191066
SCN9A (biochemical pActivity 6.57; cellular pActivity 6.57) -> PD189225
SCN9A (biochemical pActivity 6.57; cellular pActivity 6.57) -> PD191844
SCN9A (biochemical pActivity 6.58; cellular pActivity 6.58) -> PD189452
SCN9A (biochemical pActivity 6.58; cellular pActivity 6.58) -> PD190511
SCN9A (biochemical pActivity 6.58; cellular pActivity 6.58) -> PD191941
SCN9A (biochemical pActivity 6.58; cellular pActivity 6.58) -> PD191961
SCN9A (biochemical pActivity 6.58; cellular pActivity 6.58) -> PD192071
SCN9A (biochemical pActivity 6.58; cellular pActivity 6.58); SCN10A (biochemical pActivity 5.84; cellular pActivity 5.84) -> PD189009
SCN9A (biochemical pActivity 6.59) -> PD189569
SCN9A (biochemical pActivity 6.59) -> PD189803
SCN9A (biochemical pActivity 6.59) -> PD190935
SCN9A (biochemical pActivity 6.59) -> PD190936
SCN9A (biochemical pActivity 6.59) -> PD191069
SCN9A (biochemical pActivity 6.59) -> PD191195
SCN9A (biochemical pActivity 6.59) -> PD191303
